Disease: Pituitary carcinoma
Species: Homo sapiens
Database: DisGeNET, all sources
UMLS: C0346300
Class: Neoplastic Process

Score 0.3 or more (6):
PRL, AGTR1, CDKN1B, DRD2, GH1, IGF1

Score 0.1 to 0.3 (1):
- PMS2 (PMS1 homolog 2, mismatch repair system component)

Score below 0.1, mostly text-mined (6):
POMC ASCL1 ATRX PTEN TLE4 PER2
